Gene list: D-502MG
Species: Homo sapiens
Database: Harmonizome dataset COSMIC Cell Line Gene CNV Profiles
Set type: cell line
Association: gene-cell line associations by copy number variation of gene across cell lines
Measurement: copy number variation by microarray

Low copy number (28):
PTPN12 PHTF2 RSBN1L TMEM60 ERRFI1 PARK7 TNFRSF9 CAMTA1 UTS2 VAMP3 PER3 SLC45A1 SLC2A5 CA6 SLC2A7 GPR157 MIR34A RERE LRRC19 CAAP1 TEK PLAA IFT74 LOC100506422 TUSC1
IZUMO3 ELAVL2 ALG1L2
